beta-2-microglobulin binding
Homo sapiens, Harmonizome dataset GO Molecular Function Annotations 2015

Interacting selectively and non-covalently with beta-2-microglobulin. (Gene Ontology, GO_0030881)

Link: http://amigo.geneontology.org/amigo/term/GO:0030881
Set type: molecular function

Genes (9):
FCGRT, CD1A, CD1B, MICA, MICB, CD1E, HLA-E, CD1C, CD1D
